Organism: Mus musculus
Source: miEAA, GO Annotations indirect mature

microRNAs (29):
- mmu-let-7b-5p
- mmu-miR-1195
- mmu-miR-1199-5p
- mmu-miR-124-3p
- mmu-miR-142a-5p
- mmu-miR-144-3p
- mmu-miR-17-5p
- mmu-miR-1892
- mmu-miR-1896
- mmu-miR-1954
- mmu-miR-1971
- mmu-miR-1981-5p
- mmu-miR-19b-3p
- mmu-miR-223-3p
- mmu-miR-24-3p
- mmu-miR-26a-5p
- mmu-miR-26b-5p
- mmu-miR-298-5p
- mmu-miR-301b-3p
- mmu-miR-3089-5p
- mmu-miR-33-3p
- mmu-miR-33-5p
- mmu-miR-340-5p
- mmu-miR-425-5p
- mmu-miR-5120
- mmu-miR-544-3p
- mmu-miR-709
- mmu-miR-758-3p
- mmu-miR-9-5p

microRNA set: reverse cholesterol transport (GO:0043691)
